Abacavir ADME
Homo sapiens, Enrichr library Reactome Pathways 2024

Set type: genes taking part in a curated pathway
Resource: https://reactome.org/download-data

Genes (9):
ABCB1, ABCG2, ADH1A, MAPDA, NT5C2, PCK1, SLC22A1, SLC22A2, SLC22A3
